Gene set: Dark chocolate intake 102290
Species: Homo sapiens
Database: Enrichr library UK Biobank GWAS v1
Set type: genes mapped to variants associated with a trait
Resource: https://www.ukbiobank.ac.uk/tag/gwas/

Genes (110):
PZP, HELB, IL31RA, JDP2, LINC02912, CLIP1, SLC1A1, NR2F1, AGBL3, DDHD2, TBL1XR1, TBX15, ZNF264, PRUNE2, PTTG2, CREBRF, CCDC85A, SLC39A10, EPHA4, TMX1, DHRS1, GPC6, PPM1H, DTNA, GALR1,
AEBP2, SHISA6, TXNL1, ADRA1A, RYR2, PRDM2, EFCAB11, DPP6, COL27A1, SCG2, BCL2A1, VPS4B, MMP16, JARID2, MTCL3, DAP3, PLA2G4A, MCPH1, CTAGE1, SNTB1, TNFRSF10A, ABTB3, RUNX1T1, QKI, CDH12,
EDEM3, TMEM63C, LIFR, CACNA2D3, ECI2, COL1A2, SESTD1, DLX6, KCTD8, COBL, PGPEP1, ARL4A, EYS, RFX3, LINC02899, GDF6, LRATD1, RAD23B, SCRN1, C18ORF21, GPC5, ABCC10, ALMS1, GLI2, MECOM,
PTK2, PDGFRA, ANKS1B, SEC24B, PTGER4, USP25, EDA, API5, MAN1A1, RFTN2, RAB3GAP2, ALDH5A1, LINC01549, ABCB9, EI24, RPL39, HPSE2, SARDH, MEF2C, SSBP3, CCSER1, WRNIP1, GLRX5, MYRIP, SCGB1D1,
SLC10A2, TFAP2C, SEMA6D, IQCJ-SCHIP1, LINGO2, TRIQK, DAOA, LPP, CNTNAP2, UVRAG
